chromatin-mediated maintenance of transcription
Homo sapiens, Harmonizome dataset GO Biological Process Annotations 2015

Maintenance of transcription by remodelling of chromatin into an 'open configuration'. Once established, this regulation is mitotically stable and is maintained over many cell divisions. It is also heritable. (Gene Ontology, GO_0048096)

Link: http://amigo.geneontology.org/amigo/term/GO:0048096
Set type: biological process

Genes (7):
BAZ1B, ARID1A, SMARCD1, KMT2B, PADI2, CHEK1, ARID1B
